Organism: Homo sapiens
Source: miEAA, miRWalk GO mature

microRNAs (5):
hsa-miR-484, hsa-miR-215-5p, hsa-miR-125b-5p, hsa-miR-181b-5p, hsa-miR-192-5p

microRNA set: GO0060992 response to fungicide
